positive regulation of transcription of nucleolar large rRNA by RNA polymerase I
Schizosaccharomyces pombe, Gene Ontology annotations

Any process that activates or increases the frequency, rate or extent of transcription of nuclear large rRNA mediated by RNA polymerase I.

Identifier: GO:1901838
Synonyms: activation of transcription of nuclear rRNA large Pol I transcript; positive regulation of transcription of nuclear large rRNA transcript from RNA polymerase I promoter; positive regulation of transcription of nuclear rRNA large Pol I transcript; up regulation of transcription of nuclear large rRNA transcript from RNA polymerase I promoter; up regulation of transcription of nuclear rRNA large Pol I transcript; up-regulation of transcription of nuclear large rRNA transcript from RNA polymerase I promoter
Parent terms: is a positive regulation of transcription by RNA polymerase I; is a regulation of transcription of nucleolar large rRNA by RNA polymerase I
Regulates: positively regulates nucleolar large rRNA transcription by RNA polymerase I
Aspect: biological process
Evidence codes: IBA biological aspect of ancestor

Genes annotated directly (1):
- pwp1 (WD repeat protein): involved in, IBA
